GO term: plasma membrane protein complex
Species: Mus musculus
Database: Gene Ontology annotations
Description: Any protein complex that is part of the plasma membrane.
Identifier: GO:0098797
Parent terms: is a membrane protein complex; part of plasma membrane
Child terms with annotated genes: voltage-gated sodium channel complex (21); caveolar macromolecular signaling complex (3); membrane attack complex (8); heterotrimeric G-protein complex (36); sodium:potassium-exchanging ATPase complex (12); voltage-gated calcium channel complex (48); connexin complex (20); voltage-gated potassium channel complex (83); inward rectifying potassium channel (4); dystrophin-associated glycoprotein complex (21); dystroglycan complex (7); sarcoglycan complex (6); syntrophin complex (2); dystrobrevin complex (1); catenin complex (32); flotillin complex (10); glycine-gated chloride channel complex (3); AP-2 adaptor complex (13); clathrin coat of coated pit (20); transmembrane collagen trimer (4); death-inducing signaling complex (6); Fc receptor complex (9); plasma membrane proton-transporting V-type ATPase complex (2); inhibin-betaglycan-ActRII complex (3); subapical complex (5); alphav-beta3 integrin-PKCalpha complex (2); alphav-beta3 integrin-IGF-1-IGF1R complex (4); alphav-beta3 integrin-HMGB1 complex (3); MHC protein complex (29); NADPH oxidase complex (16); ATP-binding cassette (ABC) transporter complex (5); Shc-EGFR complex (1); Grb2-EGFR complex (2); Grb2-Sos complex (1); gamma-secretase complex (8); alpha9-beta1 integrin-vascular cell adhesion molecule-1 complex (1); alpha9-beta1 integrin-ADAM8 complex (2); MPP7-DLG1-LIN7 complex (5); ciliary necklace (2); plasma membrane signaling receptor complex (229); amino acid transport complex (2); platelet-derived growth factor receptor-ligand complex (2); Wnt-Frizzled-LRP5/6 complex (4)
Aspect: cellular component
Further genes annotated only to more specific terms: 639
Evidence codes: EXP inferred from experiment; IBA biological aspect of ancestor; IDA direct assay; IEA electronic annotation; IPI physical interaction; ISO sequence orthology

Genes annotated directly (10):
- Ahnak (AHNAK nucleoprotein): part of, EXP PMID:23415230; IEA; ISO
- Anxa2 (annexin A2): part of, EXP PMID:23415230; IPI PMID:23415230; IEA; ISO
- Efcab7 (EF-hand calcium binding domain 7): part of, IDA PMID:24582806; IBA
- Evc (EvC ciliary complex subunit 1): part of, IDA PMID:24582806; IBA
- Evc2 (EvC ciliary complex subunit 2): part of, IDA PMID:24582806; IBA
- Gfra1 (glial cell line derived neurotrophic factor family receptor alpha 1): part of, ISO; IEA
- Hjv (hemojuvelin BMP co-receptor): part of, IEA; ISO
- Iqce (IQ motif containing E): part of, IDA PMID:24582806
- Ret (ret proto-oncogene): part of, IEA; ISO
- S100a10 (S100 calcium binding protein A10 (calpactin)): part of, EXP PMID:23415230; IPI PMID:23415230; IEA; ISO

Genes annotated directly: part of, IEA (4):
Cacna1c Cd247 Ctnna1 Fcer1g

Genes annotated directly: part of, ISO (5):
- Btla (B and T lymphocyte associated)
- Neo1 (neogenin)
- Nherf1 (NHERF family PDZ scaffold protein 1)
- Slc6a6 (solute carrier family 6 (neurotransmitter transporter, taurine), member 6)
- Tnfrsf14 (tumor necrosis factor receptor superfamily, member 14 (herpesvirus entry mediator))
